Organism: Homo sapiens
Source: miEAA, NPInter mature

microRNAs (178):
hsa-miR-323b-3p hsa-miR-455-3p hsa-miR-381-3p hsa-miR-202-3p hsa-miR-204-5p hsa-miR-4458 hsa-miR-29c-3p hsa-miR-488-3p hsa-miR-518d-3p hsa-miR-3199 hsa-miR-520h hsa-miR-2115-3p hsa-miR-126-3p hsa-miR-1202 hsa-miR-1304-5p hsa-miR-3163 hsa-miR-518f-3p hsa-miR-1233-3p hsa-miR-203a-3p hsa-miR-4254 hsa-miR-526a-5p hsa-miR-199b-3p hsa-miR-944 hsa-miR-1283 hsa-miR-16-2-3p
hsa-miR-181b-5p hsa-miR-431-3p hsa-miR-4255 hsa-miR-578 hsa-miR-100-3p hsa-miR-519b-3p hsa-miR-3146 hsa-miR-574-3p hsa-miR-302d-3p hsa-miR-4329 hsa-miR-1179 hsa-miR-28-3p hsa-miR-4500 hsa-miR-2052 hsa-miR-518e-3p hsa-miR-195-3p hsa-miR-122-3p hsa-miR-338-3p hsa-miR-192-3p hsa-miR-593-3p hsa-miR-4282 hsa-miR-16-1-3p hsa-miR-380-3p hsa-miR-4323 hsa-miR-517-5p
hsa-miR-643 hsa-miR-4289 hsa-miR-98-5p hsa-miR-665 hsa-miR-101-3p hsa-miR-365a-3p hsa-miR-3125 hsa-miR-3119 hsa-miR-200a-3p hsa-miR-29b-2-5p hsa-miR-573 hsa-miR-149-3p hsa-miR-27b-3p hsa-miR-938 hsa-miR-21-3p hsa-miR-183-3p hsa-miR-3065-3p hsa-miR-4256 hsa-miR-3681-3p hsa-miR-487a-3p hsa-miR-3173-3p hsa-miR-135a-5p hsa-miR-1321 hsa-miR-330-3p hsa-miR-1267
hsa-miR-520d-3p hsa-miR-196a-3p hsa-miR-3162-5p hsa-miR-586 hsa-miR-376a-3p hsa-miR-624-3p hsa-miR-215-5p hsa-miR-211-5p hsa-miR-759 hsa-miR-561-3p hsa-miR-653-5p hsa-miR-1276 hsa-miR-520c-3p hsa-miR-570-3p hsa-miR-524-3p hsa-miR-590-3p hsa-miR-548c-3p hsa-miR-421 hsa-miR-4310 hsa-miR-522-3p hsa-miR-197-3p hsa-miR-519c-3p hsa-miR-548n hsa-miR-634 hsa-miR-29b-1-5p
hsa-miR-1-3p hsa-miR-511-5p hsa-miR-3164 hsa-miR-3139 hsa-miR-142-3p hsa-miR-571 hsa-miR-4299 hsa-miR-135a-3p hsa-miR-7-2-3p hsa-miR-4262 hsa-miR-186-3p hsa-miR-644a hsa-miR-7-1-3p hsa-miR-340-3p hsa-miR-548k hsa-miR-3158-3p hsa-miR-367-3p hsa-miR-374a-3p hsa-miR-302b-3p hsa-miR-495-3p hsa-miR-3122 hsa-miR-3133 hsa-miR-641 hsa-miR-520g-3p hsa-miR-1225-3p
hsa-miR-138-2-3p hsa-miR-181c-3p hsa-miR-505-3p hsa-miR-196b-3p hsa-miR-580-3p hsa-miR-600 hsa-miR-708-3p hsa-miR-4297 hsa-miR-660-5p hsa-miR-616-3p hsa-miR-136-3p hsa-miR-30b-3p hsa-miR-181d-5p hsa-miR-135b-3p hsa-miR-579-3p hsa-miR-144-3p hsa-miR-656-3p hsa-miR-449c-3p hsa-miR-219a-2-3p hsa-miR-154-3p hsa-miR-300 hsa-miR-410-3p hsa-miR-2861 hsa-miR-513a-3p hsa-miR-128-3p
hsa-miR-509-3p hsa-miR-519a-3p hsa-miR-205-3p hsa-miR-583 hsa-miR-508-3p hsa-miR-765 hsa-miR-1226-3p hsa-miR-1305 hsa-miR-711 hsa-miR-376b-3p hsa-miR-4311 hsa-miR-219a-1-3p hsa-miR-548t-5p hsa-miR-103a-2-5p hsa-miR-548m hsa-miR-4272 hsa-miR-199a-3p hsa-miR-107 hsa-miR-9-3p hsa-miR-424-3p hsa-miR-576-3p hsa-miR-323a-3p hsa-miR-216a-3p hsa-miR-29a-3p hsa-miR-523-3p
hsa-miR-659-3p hsa-miR-767-3p hsa-miR-10a-3p

microRNA set: COL3A1
